Organism: Arabidopsis thaliana
Source: Gene Ontology annotations
Aspect: biological process
Evidence codes: IDA direct assay

Genes annotated directly (4):
- CYP716A2 (cytochrome P450, family 716, subfamily A, polypeptide 2): acts upstream of or within, IDA PMID:26801524 | involved in, IDA PMID:26801524
- CYP71A16 (cytochrome P450, family 71, subfamily A, polypeptide 16): involved in, IDA PMID:23570231; IDA PMID:28734978
- AT5G36130 (Cytochrome P450 superfamily protein): acts upstream of or within, IDA PMID:26801524 | involved in, IDA PMID:26801524
- CYP716A1 (cytochrome P450, family 716, subfamily A, polypeptide 1): acts upstream of or within, IDA PMID:26801524

Further genes annotated to more specific terms (18):
CAS1, AT3G29255, AT1G78480, PEN3, MRN1, AT1G78500, LUP1, CYP708A2, BAS, CAMS1, CYP705A5, HMG2, LUP2, PEN1, LUP5, LAS1, BARS1, THAS1

GO term: triterpenoid metabolic process
The chemical reactions and pathways involving triterpenoid compounds, terpenoids with six isoprene units.
Identifier: GO:0006722
Synonyms: triterpenoid metabolism
Parent terms: is a terpenoid metabolic process
Child terms with annotated genes: triterpenoid biosynthetic process (16); pentacyclic triterpenoid metabolic process (1); thalianol metabolic process (3)
